# Serotonin (HMDB00259)

Organism: Homo sapiens
Source: Enrichr library HMDB Metabolites
Set type: enzymes and proteins linked to a metabolite
Resource: http://www.hmdb.ca/downloads

Genes (23):
MAOA, IDO2, HTR4, INMT, HTR1A, HTR1E, HTR1B, HTR1F, DDC, IDO1, AKR1C3, HTR3B, HTR5A, HTR2A, HTR1D, AANAT, SLC6A4, MAOB, HTR3A, PRMT3, HTR7, SP1, HTR2B
